hereditary hypophosphatemic rickets with hypercalciuria
Homo sapiens, Rat Genome Database disease ontology annotations

A rickets that has material basis in increased serum 1,25-dihydroxyvitamin D levels and increased intestinal calcium absorption and is characterized by the presence of hypophosphatemia secondary to renal phosphate wasting, radiographic and/or histologic evidence of rickets, limb deformities, muscle weakness, and bone pain.

Identifier: DOID:0050947
Synonyms: AUTOSOMAL RECESSIVE HYPOPHOSPHATEMIC BONE DISEASE; HHRH; hypercalciuric rickets; hypophosphatemic rickets with hypercalciuria; SLC34A3-RELATED CONDITION; SLC34A3-RELATED DISORDERS
Parent terms: is a digenic disease; is a Hypercalciuria; is a Familial Hypophosphatemic Rickets
Evidence codes: EXP inferred from experiment; IAGP association of genotype and phenotype; ISO sequence orthology; ISS sequence or structural similarity

Genes annotated directly (3):
- SLC34A3 (solute carrier family 34 member 3): EXP from CTD; IAGP from ClinVar; IAGP from OMIM; 9 more
- PTH (parathyroid hormone): ISO PMID:19570882
- SLC34A1 (solute carrier family 34 member 1): IAGP PMID:16358215; ISO PMID:19570882; ISS from MouseDO
